Organism: Escherichia coli K-12 MG1655
Source: iModulonDB, dataset precise1k
Method: independent component analysis of an RNA expression compendium
Expression variance explained: 0.05%

Member genes:
- entC (b0593): isochorismate synthase EntC [Coenzyme transport and metabolism]
- appC (b0978): cytochrome bd-II ubiquinol oxidase subunit I [Energy production and conversion]
- menE (b2260): o-succinylbenzoate--CoA ligase [Coenzyme transport and metabolism]
- menC (b2261): o-succinylbenzoate synthase [Coenzyme transport and metabolism]
- menD (b2264): 2-succinyl-5-enolpyruvyl-6-hydroxy-3-cyclohexene-1-carboxylate synthase [Coenzyme transport and metabolism]
- menF (b2265): isochorismate synthase MenF [Coenzyme transport and metabolism]

iModulon: entC/ubiC KO-1 iModulon
Function: entC/ubiC KO and compensatory sad up-regulation
Category: Uncharacterized
